Organism: Homo sapiens
Source: Probes & Drugs

Targets (15):
- TUBA1A (tubulin alpha 1a): biochemical pActivity 6.28
- TUBA1B (tubulin alpha 1b): biochemical pActivity 6.28
- TUBA1C (tubulin alpha 1c): biochemical pActivity 6.28
- TUBA3C (tubulin alpha 3c): biochemical pActivity 6.28
- TUBA3E (tubulin alpha 3e): biochemical pActivity 6.28
- TUBA4A (tubulin alpha 4a): biochemical pActivity 6.28
- TUBB (tubulin beta class I): biochemical pActivity 6.28
- TUBB1 (tubulin beta 1 class VI): biochemical pActivity 6.28
- TUBB2A (tubulin beta 2A class IIa): biochemical pActivity 6.28
- TUBB2B (tubulin beta 2B class IIb): biochemical pActivity 6.28
- TUBB3 (tubulin beta 3 class III): biochemical pActivity 6.28
- TUBB4A (tubulin beta 4A class IVa): biochemical pActivity 6.28
- TUBB4B (tubulin beta 4B class IVb): biochemical pActivity 6.28
- TUBB6 (tubulin beta 6 class V): biochemical pActivity 6.28
- TUBB8 (tubulin beta 8 class VIII): biochemical pActivity 6.28

Compound: Tubulin inhibitor 30
